small GTPase-mediated signal transduction
Rattus norvegicus, Gene Ontology annotations

An intracellular signaling cassette in which a small monomeric GTPase relays a signal.

Identifier: GO:0007264
Synonyms: small GTPase mediated signal transduction
Parent terms: is a intracellular signaling cassette
Child terms with annotated genes: Ras protein signal transduction (55); Rho protein signal transduction (53); Rac protein signal transduction (23); Rab protein signal transduction (17); Ral protein signal transduction (4); Rap protein signal transduction (16)
Aspect: biological process
Evidence codes: IBA biological aspect of ancestor; IDA direct assay; IEA electronic annotation; IPI physical interaction; ISO sequence orthology; ISS sequence or structural similarity; TAS traceable author statement

Genes annotated directly (15):
- Hmox1 (heme oxygenase 1): involved in, IDA PMID:12511545
- Rheb (Ras homolog, mTORC1 binding): involved in, IDA PMID:16354680; IBA
- Nucb1 (nucleobindin 1): involved in, IDA PMID:21653697
- Tiam1 (TIAM Rac1 associated GEF 1): acts upstream of or within, ISO | involved in, IEA; IBA; ISO
- Ralgds (ral guanine nucleotide dissociation stimulator): involved in, TAS PMID:8094051; IEA
- Ralbp1 (ralA binding protein 1): involved in, IPI with Rala PMID:7623849; IEA; IBA; ISO
- Arhgap1 (Rho GTPase activating protein 1): acts upstream of or within, ISO | involved in, IBA
- Nucb2 (nucleobindin 2): involved in, IDA PMID:21653697
- Rac1 (Rac family small GTPase 1): acts upstream of or within, ISO | involved in, ISO
- Arl3 (ARF like GTPase 3): involved in, ISS; ISO
- Pak1 (p21 (RAC1) activated kinase 1): involved in, TAS PMID:8107774
- Vav3 (vav guanine nucleotide exchange factor 3): acts upstream of or within, ISO | involved in, IBA
- Arhgap31 (Rho GTPase activating protein 31): acts upstream of or within, ISO | involved in, IBA
- Tiam2 (TIAM Rac1 associated GEF 2): involved in, IEA; IBA
- Arhgef7 (Rho guanine nucleotide exchange factor 7): involved in, IDA PMID:12226077

Genes annotated directly: involved in, IEA (49):
- Rasgrp3 (RAS guanyl releasing protein 3)
- Rasgrf2 (RAS protein-specific guanine nucleotide-releasing factor 2)
- Rasgrf1 (RAS protein-specific guanine nucleotide-releasing factor 1)
- Ralbp1l1 (ralA binding protein 1 like 1)
- Mfhas1 (multifunctional ROCO family signaling regulator 1)
- Dapk1 (death associated protein kinase 1)
- Dock10 (dedicator of cytokinesis 10)
- Dock6 (dedicator of cytokinesis 6)
- Dock9 (dedicator of cytokinesis 9)
- Rasgef1b (RasGEF domain family, member 1B)
- Lrrk1 (leucine-rich repeat kinase 1)
- Rasgrp2 (RAS guanyl releasing protein 2)
- Dock4 (dedicator of cytokinesis 4)
- Dock2 (dedicator of cytokinesis 2)
- Dock5 (dedicator of cytokinesis 5)
- Lrrk2 (leucine-rich repeat kinase 2)
- Kndc1 (kinase non-catalytic C-lobe domain containing 1)
- Rapgef1 (Rap guanine nucleotide exchange factor 1)
- Rapgef3 (Rap guanine nucleotide exchange factor 3)
- Rabif (RAB interacting factor)
- Rapgef5 (Rap guanine nucleotide exchange factor 5)
- Dock8 (dedicator of cytokinesis 8)
- Rapgef6 (Rap guanine nucleotide exchange factor 6)
- Rapgef4 (Rap guanine nucleotide exchange factor 4)
- Ralgps2 (Ral GEF with PH domain and SH3 binding motif 2)
- Rapgef2 (Rap guanine nucleotide exchange factor 2)
- Rgl2 (ral guanine nucleotide dissociation stimulator like 2)
- Bcar3 (BCAR3 adaptor protein, NSP family member)
- Rapgefl1 (Rap guanine nucleotide exchange factor like 1)
- Dock1 (dedicator of cyto-kinesis 1)
- Rgl1 (ral guanine nucleotide dissociation stimulator like 1)
- Plce1 (phospholipase C, epsilon 1)
- LOC120100841 (guanine nucleotide exchange factor MSS4-like)
- Ralgps1 (Ral GEF with PH domain and SH3 binding motif 1)
- Ralbp1l3 (ralA binding protein 1 like 3)
- Dock3 (dedicator of cyto-kinesis 3)
- AABR07007642.1
- Rgl3 (ral guanine nucleotide dissociation stimulator like 3)
- Chml (CHM like Rab escort protein)
- Rasgrp4 (RAS guanyl releasing protein 4)
- Sh2d3c (SH2 domain containing 3C)
- Rasgrp1 (RAS guanyl releasing protein 1)
- Dock11 (dedicator of cytokinesis 11)
- Dock7 (dedicator of cytokinesis 7)
- Hacd3 (3-hydroxyacyl-CoA dehydratase 3)
- Chm (CHM Rab escort protein)
- Gdi1 (GDP dissociation inhibitor 1)
- Rasgef1a (RasGEF domain family, member 1A)
- Rasgef1c (RasGEF domain family, member 1C)

Genes annotated directly: involved in, IBA (14):
- Akap13 (A-kinase anchoring protein 13)
- Arhgap12 (Rho GTPase activating protein 12)
- Arhgap15 (Rho GTPase activating protein 15)
- Arhgap27 (Rho GTPase activating protein 27)
- Arhgap30 (Rho GTPase activating protein 30)
- Arhgef2 (Rho/Rac guanine nucleotide exchange factor 2)
- Arhgef28 (Rho guanine nucleotide exchange factor 28)
- Diras1 (DIRAS family GTPase 1)
- Diras2 (DIRAS family GTPase 2)
- Ralgapa1 (Ral GTPase activating protein catalytic subunit alpha 1)
- Rasl12 (RAS-like, family 12)
- Rhebl1 (RHEB like 1)
- Tsc2 (TSC complex subunit 2)
- Vav1 (vav guanine nucleotide exchange factor 1)

Genes annotated directly: involved in, IEA; ISO (4):
Arhgap18 Ccdc88c Gmip Dvl2

Genes annotated directly: acts upstream of or within, ISO (12):
Dab1, Dnaja3, Hras, Itsn1, Lipa, Rab4a, Rap1a, Rap1b, Rufy1, Uso1, Vav2, Ywhaq

Genes annotated directly: involved in, ISO (4):
Bcr, Ccdc88a, Dvl3, Plcd4

Genes annotated directly: acts upstream of or within, ISO | involved in, IEA (4):
Arhgef18, Gdi2, Sos1, Sos2

Further genes annotated to more specific terms (129):
Abi2 Adgrg1 Adrb1 Agtr1a Aif1 Als2 Arhgap35 Arhgap5 Arhgdia Arhgdib Arhgdig Arhgef11 Arhgef12 Bcl6 Brap Brk1 C3h15orf62 Ccna2 Cd2ap Cdc42ep1 Cdc42ep2 Cdc42ep4 Cdh13 Cdk2 Cdkn1a
Cdkn2a Celsr1 Col1a2 Ctnnal1 Cyfip1 Dbnl Dhcr24 Diras3 Dok1 Dok2 Dok3 Ednra Elmo1 ENSRNOG00000063623 ENSRNOG00000066432 Eps8 Eps8l1 Eps8l2 Eras Exph5 Farp1 Farp2 Garre1 Gna12 Gna13
Grb2 Hrasl1 Iqgap3 Kras Ksr1 Lat Mapkapk5 Mcf2l Micall2 Mras Myo9b Nckap1 Nf1 Nfix Ngfr Nisch Nkiras1 Nkiras2 Nradd Nras Ntn1 Pdpn Pecam1 Phactr4 Pin1
Plk2 Pth Rab12 Rab15 Rab21 Rab30 Rab33a Rab33b Rab35 Rab39a Rab3gap1 Rab4b Rab9a Rab9b Rac3 Rala Ralb Ralgapa2 Ralgapb Rap2a Rap2b Rap2c Rassf1 Rb1 Rerg
Rfxank Rhoa Rhog Rhoj Rhou Ripor1 Rit1 Rit2 Rock1 Rock2 Rras Rras2 Rsu1 Rtkn Sdcbp Sgsm3 Shtn1 Srgap1 Syngap1 Synj2bp Tax1bp3 Tp53 Ulk1 Usp50 Usp8
Vangl2 Was Wasf1 Wasf2
